Organism: Homo sapiens
Source: Harmonizome dataset GO Biological Process Annotations 2023
Set type: biological process
Association: gene-biological process associations from curated gene annotations
Measurement: association by literature curation

Genes (16):
ATP1A1 ATP1B1 KCND3 KCNE1 KCNE2 KCNE3 KCNE4 KCNE5 KCNH2 KCNH6 KCNH7 KCNIP2 KCNJ2 KCNQ1 LOC102723475 YWHAE

Gene set: membrane repolarization during action potential
The process in which ions are transported across a membrane such that the membrane potential changes in the direction from the positive membrane potential at the peak of the action potential towards the negative resting potential. (Gene Ontology, GO_0086011)
Link: http://amigo.geneontology.org/amigo/term/GO_0086011
